Organism: Homo sapiens
Source: Enrichr library Elsevier Pathway Collection
Set type: genes taking part in a curated pathway
Resource: http://www.transgene.ru/disease-pathways/

Genes (11):
ACTN1, ACTN2, ACTN3, ACTN4, CDH2, CTNNA1, CTNNA2, CTNNA3, CTNNB1, JUP, PKP2

Set: Adherens Junctions Dysfunction in Cardiomyocyte
